Lrch3
Mus musculus, miEAA, miRTarBase mature

microRNAs (4):
- mmu-miR-1843a-5p
- mmu-miR-3064-5p
- mmu-miR-3085-3p
- mmu-miR-505-5p
